Organism: Homo sapiens
Source: DSigDB
Evidence: PubChem bioassay activity

Targets (4):
- VDR (vitamin D receptor): Potency 56.2341 uM
- PPARG (peroxisome proliferator activated receptor gamma): Ratio Potency (uM) 11.5344 uM
- NFE2L2 (NFE2 like bZIP transcription factor 2): Potency 21.13 uM; Ratio Potency (uM) 22.8157 uM
- USP1 (ubiquitin specific peptidase 1): Potency 79.4328 uM

Compound: Lintitript
